3,4-DICHLOROBENZAMIL
Homo sapiens, DGIdb

Targets (4):
- CYP1A2 (cytochrome P450 family 1 subfamily A member 2): DTC
- TP53 (tumor protein p53): DTC
- CYP2D6 (cytochrome P450 family 2 subfamily D member 6 (gene/pseudogene)): DTC
- HSD17B10 (hydroxysteroid 17-beta dehydrogenase 10): DTC
